Phenotype: thick upper lip
Species: Mus musculus
Database: Mouse Genome Informatics, Mammalian Phenotype annotations of single-gene genotypes
Description: upper lips having an abundance and often an excess of soft tissue
Identifier: MP:0030169
Synonyms: fleshy top lip; fleshy upper lip; full top lip; full upper lip; prominent top lip; prominent upper lip
Parent terms: is a thick lip; is a abnormal upper lip morphology

Genes whose perturbation gives this phenotype (1):
- Atmin (ATM interactor): Atmin<gpg6>/Atmin<gpg6> PMID:25294941; Atmin<m1H>/Atmin<m1H> PMID:25294941; Atmin<gpg6>/Atmin<m1H> PMID:25294941
